GRK1 (G protein-coupled receptor kinase 1)
Homo sapiens, KEA3, prePPI library

Content: binding partners predicted by PrePPI

Interacting proteins (779):
MYLK4 ACVR2B FER VRK3 CLN6 GRXCR1 PWWP2B TSSK4 ARRB1 FOXF1 IKBKB CAMK2A CTNNB1 APC PDGFRB MAP3K3 SGK1 EMC3 MOS MAPK1 CD44 PHKG2 ULK2 NFYC PAK5
RGS8 TACR1 LHX3 DRD3 COL1A1 STKLD1 MTOR MAP3K11 GRIN1 PLK5 NR2E3 SFRP5 STK26 CDK5R1 KSR1 GLI3 NRBP2 PRKD3 SYK EP300 ARID5B NEK4 JUP SHH PRKACA
MAP3K5 FRS2 PEAK1 BRCA1 ASB10 FARP2 CCND2 VSX1 NF2 APOA1 ILK STK36 TAS2R16 TCF15 RIOK3 TRIM28 BEST1 VHL OTOP1 MAPK3 EPHB6 SMAD2 STRADB DAPK1 IMPG1
NEK10 DYRK1A CDKN2B CHRNB2 CHD7 CDKL2 TH MYC CELSR2 RAB6C KATNB1 ALK TP53 KSR2 STAT1 PRKCH ETNK2 PDPK2P MAP2K3 KCNK9 CDK13 BAIAP2 GRIN2B FZR1 LMX1B
LRRK2 BBS1 APP ABL2 CDK9 SH2B2 OLFM3 NLK PDE1B MAP3K4 SMG5 OXT GBX2 LIM2 GUCA1B NECTIN1 GIT1 LTK PRKCG LMTK3 RGS3 ERBB3 CAD CSNK1A1L ARX
SBK2 INVS MAPK8IP3 MYO3A MAK NTRK3 SOCS3 OPN4 GSK3B PRKCE RAC3 PLEKHB1 SMAD3 CDK2 ACVR1C CRYBB3 CAMKV MATK BRSK1 MAPK4 PKN3 CHUK YWHAB RBP4 RTP4
TRAF2 MAP3K2 INSR CSNK2A1 GNA12 EIF2AK1 WNT16 YWHAH GSK3A BRSK2 EPHA4 TSSK3 RAF1 RPS6KA4 PROX1 DNAI2 RPS6KA2 MKNK2 ANKS4B EPHA6 RGS13 GDF11 ANKRD11 LIMK2 PDE6A
CSNK1G3 YWHAQ LYN NOS1 USH1G ITPR3 GRK1 CSNK1E MRE11 LMTK2 PAX4 VCAM1 RP1 CHRNA10 TRH CABP4 ANKK1 CDKL1 AURKA BHLHE22 SRPK1 SKI TOR1AIP1 EPHA7 BMP4
ESYT2 PDGFRA COL5A1 PRKCA GNB1 CACNA2D4 TNK1 GNAT2 PLD2 CSNK2A3 STK32A TRPV2 JAK1 TTBK1 STK4 KCNQ4 CCNP TNK2 EGFR BCL2L1 CAMK2B SHROOM2 BCL3 DDR2 PPEF1
RAX LHX1 MAP3K10 RS1 RPS6KB2 EN1 SNCG MAP4K1 RGS16 CDK5R2 EVX1 NYX RBP3 JAK3 ANKRD34A NEK8 GNA11 SFN NPHP4 NTN3 SQSTM1 CDK3 RAD50 KIT CNGB1
WNT9A RASGRP4 RING1 ESPN NGFR RGS9BP TAL2 JUN CDC42BPG MARK4 MEX3B RPS6KA1 EMX1 CCNK TAPT1 CASR PRKY NEK2 STK11 SPEG LATS1 PLEK PRKAA2 MAPKAPK3 INSRR
SPTBN4 PRKACB FASLG AKT1 PKN1 PYGO2 PTEN RND1 GDF5 RPH3AL MAPKAPK5 NPHP1 KCNV2 ANKRD34B MAP2K7 UNC5A STK3 VTN PSMD4 RPS6KC1 HSPA4 CHRNA9 BMPR2 RGS20 CDK4
STK38L PRKCQ LATS2 GIPR ANKRD9 CSNK1G2 IRX5 ITK CAMK2G DBH ARRB2 CARD14 EFNB1 STK32C PRKCZ PPP1R12C DSCAML1 MAP3K8 GRM6 BLK PTK2 SIK1 AKT2 YES1 MAP3K9
TP73 MAP3K21 FRMD7 CRYBB1 TNIK FES RGS5 CRYGB YY1 EML2 BMP7 ITGB3 FGFR1 EPHB3 NIM1K CACNA1A UNC119 KLK14 RGS12 IGF1R DSCAM HNRNPAB PRKAA1 OXSR1 PDPK1
EPHA2 HIPK4 PTK6 KDR CACNA1F EIF2S1 MAST1 TGFBR1 MAPK14 BCL11B CDK18 PACSIN1 CELF3 NOTCH1 TSSK1B AMHR2 POU2F1 MAP3K15 HSPB7 COL8A2 GUCY2F CCNA2 ANKS6 TRPV4 CCND3
COBL SEMA3F PRKCD THY1 PLK3 PLCB2 IMPG2 LCK PDE6B CRB1 FOXE3 GNA13 TSSK6 NEK6 TAS1R3 IKZF1 FGD3 ABTB2 MAPK6 ADGRV1 STK25 CDKN1A ARAP3 IRAK4 CAMK1
PIM3 TAOK3 USH2A RGS2 PRKAR2A PSKH1 RGS6 SOX2 PAK2 CAV1 TTK PRKD2 VAX2 FLT3 CSNK1D MIB2 ANKS3 ERBB4 ACVR2A LEF1 TAOK1 INPPL1 MAP3K7 ACVR1B NPR1
DYRK1B CAMKK2 CDKN2C RTP3 CDK5 SIX5 ZAP70 LRP6 RGR EPHA3 DMPK CRX H2AZ2 GNAI1 SNCA PRKG1 ERBB2 ASPG IHH RYK HIPK2 STK24 ASB14 GNAI2 CASKIN2
NCOR2 FAM43B CDKN2A DCLK2 AXIN1 ROCK1 FN1 DZANK1 NEBL GUCA1A RPE65 CSNK2A2 BLOC1S3 CDKN2D SDR16C5 BCL2L11 TRPM1 PTK2B ALX4 FYN GJD2 SCYL1 ASB18 BTK RHO
WNT2B NPPC GJA8 PNCK KALRN YWHAG LIMK1 HELT FSCN2 OPN1SW CAMKK1 CELF4 PDC RIPK1 GRB10 GNAT3 TSSK2 PKDCC CSK POU4F2 GNGT1 CHEK1 PIM1 BMPR1B VSX2
BHLHE23 TAOK2 MAPK8 TAF1 ASZ1 GDF2 ATM AAK1 PITX3 GNAO1 CILK1 GNAS PLK1 CDKL5 RPS6KA5 JAK2 CDKL4 SOX1 GNAI3 NOTCH4 DCLK1 MAST2 FLT4 LMTK1 PCARE
SCUBE1 MFN2 DAPK3 PPP1R27 TRPC3 CDC37 TNRC18 TAS1R2 ASB4 RHOA BTRC ATXN1 CLN8 RELA PLEKHA1 BARD1 TIAM1 CABP2 PAK6 PHKG1 CLK3 GRK4 KRTAP21-1 TLX2 RGS11
OPN1LW MAP3K1 MUSK EZR GRK2 ASB15 SRC ASB16 MAPK7 OPN5 IRS2 EPHB4 MERTK ANKRD33B NEK9 MAP2K2 FGFR2 MAST4 PSKH2 PYGO1 TSPAN12 EPO MAX SRMS MAP3K12
CASP8 IRS1 GPSM1 RGS4 PRKCB ARAP1 RARG CCNB1 VRK1 MAP3K13 PDE6H RGS18 EIF2AK2 MYLK MAP3K14 GRK7 MYO3B NFKBID EPHA8 RPL24 ELAVL3 CCND1 PDE6C TCAP ACVR1
PDE6G PTPN11 ERN1 CSNK1G1 HIPK3 EIF2AK3 PPEF2 BCL2 PRPH2 CLK1 ADGRB1 TRPM7 SP3 WNK2 H2AX AANAT MINK1 RARB HUNK CDH4 ARAF KIFC3 LHX4 MAPKAPK2 PPARGC1A
HSP90AB1 DTL HSP90AA1 TICRR BMX GJA3 MNX1 IRAK1 MAPK12 NR2F6 NKX2-3 NTRK1 OBSCN PAK4 CAMK2D GRB2 MAPK11 GRK6 NECTIN3 TONSL EPB41L5 ULK1 LHX5 ESPNL TEX14
NYAP1 RPGRIP1 CNGB3 RCVRN TRPA1 MARK2 JMJD6 GNAZ SNCB PAK1 MYO7A PRKCI PDE6D EPHB1 GJA10 NEUROD4 PLEKHA6 TGFBR2 RPS6KB1 CDK14 CDK6 STAT3 CRYAA TULP1 NEK3
EPHA10 PGLYRP2 ANKRD37 SAG EFNA2 ELAVL1 DIPK1B KANK4 NRL MYLK3 GNAT1 LHX6 ABCA4 ALMS1 NEK5 RGS9 SIX3 BRAF PXK MAP3K20 MAP4K2 SALL3 NPAS4 CIT PITPNM1
NKX2-8 IRAK3 TRIB3 MAPK15 CCNE1 RD3 PTGDR2 RAMP3 HDAC2 YWHAZ NOTCH3 ACAP1 ERN2 SBK1 GNGT2 OPN1MW TIE1 DRD2 ANKRD33 AGRN PRKG2 SGK2 RPS6KL1 IKBKE PRKD1
SP1 FGFR3 RGS14 RGS7 ANKRD24 PDX1 GIT2 HNRNPA2B1 DAPK2 ANKRD65 RPS6KA3 CSNK1A1 ADRB2 VEGFA RET MAP3K6 COL11A1 YWHAE AIPL1 PTPA FGR PRAG1 ANKRD53 CDK12 SRPK2
RBBP4 MAP3K19 GLRA1 GUCY2D PTF1A PRKAR2B ANKRD35 RAB3A FOXC2 GAS1 WNT10A GNAQ GRK5 ESR1 PKD1 STK32B CRYBA4 PRKAG2 AURKC CLK4 BMPR1A PRKAR1B SOCS1 EPHB2 PRKACG
DGKZ PPP1R16A CDK1 CCNF
